Organism: Homo sapiens
Source: Blood transcription modules (Li and others, 2014)

Genes (12):
CALD1 CCDC80 FBLN1 GAS1 GLT8D2 LUM PCDH7 PCOLCE PDGFRA PRRX1 SFRP4 TWIST1

Module: enriched in extracellular matrix & associated proteins (M202)
